Set: TG(20:3(5Z,8Z,11Z)/18:1(11Z)/20:3(5Z,8Z,11Z))
Species: Homo sapiens
Database: Harmonizome dataset HMDB Metabolites of Enzymes
Link: http://www.hmdb.ca/metabolites/HMDB51031
Set type: metabolite
Association: protein-metabolite associations by manual literature curation
Measurement: association by literature curation

Genes (34):
- P4HB (prolyl 4-hydroxylase subunit beta)
- LPL (lipoprotein lipase)
- PNLIP (pancreatic lipase)
- LIPA (lipase A, lysosomal acid type)
- MOGAT2 (monoacylglycerol O-acyltransferase 2)
- CETP (cholesteryl ester transfer protein)
- APOA1 (apolipoprotein A1)
- PNLIPRP2 (pancreatic lipase related protein 2 (gene/pseudogene))
- APOA4 (apolipoprotein A4)
- APOE (apolipoprotein E)
- CEL (carboxyl ester lipase)
- PNPLA4 (patatin like domain 4, phospholipase and triacylglycerol lipase)
- MOGAT3 (monoacylglycerol O-acyltransferase 3)
- LIPC (lipase C, hepatic type)
- CPT1A (carnitine palmitoyltransferase 1A)
- DGAT1 (diacylglycerol O-acyltransferase 1)
- MOGAT1 (monoacylglycerol O-acyltransferase 1)
- CES1 (carboxylesterase 1)
- PNLIPRP1 (pancreatic lipase related protein 1)
- APOC3 (apolipoprotein C3)
- CPT2 (carnitine palmitoyltransferase 2)
- CD36 (CD36 molecule (CD36 blood group))
- LIPE (lipase E, hormone sensitive type)
- MGLL (monoglyceride lipase)
- LIPG (lipase G, endothelial type)
- CPT1B (carnitine palmitoyltransferase 1B)
- DGAT2 (diacylglycerol O-acyltransferase 2)
- PNPLA3 (patatin like domain 3, 1-acylglycerol-3-phosphate O-acyltransferase)
- SLC27A1 (solute carrier family 27 member 1)
- APOA5 (apolipoprotein A5)
- PLB1 (phospholipase B1)
- MTTP (microsomal triglyceride transfer protein)
- APOB (apolipoprotein B)
- LIPF (lipase F, gastric type)
